Organism: Homo sapiens
Source: Gene Ontology annotations
Aspect: biological process
Evidence codes: IGI genetic interaction; ISS sequence or structural similarity

Genes annotated directly (3):
- MIR144 (microRNA 144): involved in, IGI with ABCA1 PMID:24733347
- MIR19B1 (microRNA 19b-1): involved in, ISS
- MIR33A (microRNA 33a): involved in, ISS

GO term: negative regulation of reverse cholesterol transport
Any process that stops, prevents or reduces the frequency, rate or extent of reverse cholesterol transport.
Identifier: GO:1903063
Synonyms: down regulation of reverse cholesterol transport; down-regulation of reverse cholesterol transport; downregulation of reverse cholesterol transport
Parent terms: is a negative regulation of cholesterol transport; is a regulation of reverse cholesterol transport
Regulates: negatively regulates reverse cholesterol transport
